Disease: radioulnar synostosis
Species: Caenorhabditis elegans
Database: Alliance of Genome Resources disease annotations
Identifier: DOID:9827
Parent terms: is a physical disorder; is a synostosis
Evidence codes: IEA electronic annotation

Associated genes (2):
- tag-68 (Mothers against decapentaplegic homolog): implicated via orthology, IEA based on SMAD6 (Hsa)
- php-3 (Homeobox protein php-3): implicated via orthology, IEA based on HOXA11 (Hsa)
